Transcription factor: HOXA2 (homeobox A2)
Species: Homo sapiens
Database: ChEA3 tissue library, endocrine glands
Content: genes co-expressed with the factor in samples of this tissue

Co-expressed genes (300):
TRPC3, KRT8P47, SPATC1, SMARCE1P5, RP11-384B12.3, AC005014.5, CTBP2P7, IMPDH1P6, ZSWIM5P2, PTBP1P, RP11-546B8.6, TAS2R62P, RP11-347H15.2, ATOH1, SPATA31D2P, MARK2P13, ZEB2P1, ESRRAP1, PDX1, OR1G1, CTC-499B15.1, AC136616.1, PADI6, RP11-679I18.4, ENO1P2,
SLC22A12, RP11-504E21.1, CTD-2126E3.5, MROH3P, OR52B3P, AZGP1P2, RP5-1059H15.1, RP11-366M4.8, CFHR5, OR6B1, RP11-681L4.2, PPP1R26P2, FAM166AP3, TSPY2, RP11-378I6.2, PPP1R26P5, RP11-366M4.18, VAX1, RP11-561N12.5, ZSWIM5P1, PUDPP1, KRTAP5-8, TP53TG3E, PLA2G2F, RP11-597A11.4,
SPPL2C, SPMAP1, REXO1L4P, GAGE10, TMCO5A, TMEM89, RP11-147B8.4, RP11-126O22.6, RP11-379K17.5, OR7E15P, RP11-85L21.5, VN1R76P, NPAS4, OR8D4, SSX7, TSPY3, CTC-360J11.7, AADACL3, C3P1, OR51F3P, TSPY8, RPL31P52, OR8K5, LL0XNC01-116E7.5, UNC93A,
ASNSP6, CRISP1, IFNA4, RP11-108N13.1, CLUHP5, RP11-368M16.10, SRIP1, RP11-1084J3.1, SLC38A8, OR10K1, AC006466.5, GAS2L2, TSPY10, LPCAT2BP, RP11-348A7.1, RPSAP62, ITM2BP1, AC092421.1, PYHIN5P, CTD-2267G17.2, AC084121.17, CIMIP7, FRG2LP, OR4K14, RP11-20B24.3,
OR13C9, AK4P2, SNRPFP2, TSEN15P1, SLAMF9, OR7E115P, GUSBP10, OR5AW1P, KIF2B, KRT8P7, CH17-13I23.2, TRMT112P7, DUX4L34, RFKP2, RP11-25C15.1, RP11-306K13.1, HM190170.1, RP11-378J18.6, TBC1D3P6, RIMKLBP1, ISX, RP11-351I21.6, RP11-323I15.2, RP11-213G2.5, AC087499.5,
CEND1P1, RP11-434C1.5, LMX1A, AC112198.1, RP11-391J13.1, RP11-83A24.1, GARIN1A, KCNH4, CYP4F34P, CCT4P1, RP11-74E24.2, XXBAC-B476C20.10, C4orf50, IFNA16, RP11-635O16.1, AC023274.6, FAM166AP2, FAM90A21P, TUBB4BP5, DUX4L46, CYP4F2, RP11-160C18.4, PPP2R2DP1, GS1-304P7.2, IL22RA2,
AZGP1P1, RP11-108B14.4, SLC25A5P6, TRIM49D2, ABCD1P3, RBM22P5, MTND5P3, OR3A2, FUNDC2P4, C1GALT1P3, DUSP29, OR7E111P, RP11-19G24.2, TBX10, HTR1B, RP11-126O22.7, RP11-9E13.4, CTD-2022H16.1, PRB1, CTD-3088G3.4, LGALS16, RP11-184C23.4, RP11-358N4.3, RP11-548K12.4, RP11-451O13.1,
SNAI3, PRAMEF5, CTB-50L17.2, TERT, RPS5P2, CCIN, COL6A4P2, SDCBPP2, CTD-2110K23.1, RP11-44F14.4, CTD-2224J9.7, RP11-536C10.11, PCMTD1P7, RP11-96K14.1, AC027124.2, RP11-163O19.3, DNM1P48, OR2T11, RP11-67H24.1, AHCYP4, OR10G5P, DUX4, RP11-613H2.3, CH507-154B10.3, CTD-2517O10.5,
OR5P1P, TRIM49D1, USP17L7, OR4C15, AF131216.1, POM121L10P, RP11-690C23.4, AFG3L2P1, MRPS21P8, HMGA1P7, RP11-1325J9.1, RP11-3J11.1, RP11-807H22.6, AC027612.4, PGC, DLK2, PFKFB1, OR7E140P, RP11-506H20.2, SNX33P1, RP11-744H18.1, H1-8, PPP6R2P1, HMGB3P5, GRID2IP,
MAFIP, CIMAP2, PTMAP1, SPDYE20P, TP53TG3C, FAM194C, SERBP1P3, CYP2G2P, GUCY2GP, OLFM3, RP11-694I15.7, RP11-331F4.1, CCDC63, OR5B2, CDH4, CHRM1, ZSWIM5P3, RP1-209B5.2, RP11-71B7.1, RP11-9M16.3, KCTD9P2, NPB, ETV3L, SCOCP1, MYF5,
ARMH1, CTD-2119L1.1, PPP1R10P1, PIGZ, RP11-548K12.3, TEX19, LDHAL6DP, RP11-173M1.5, NLRP6, DUX4L37, TMEM252, GAPDHP55, DUSP8P2, RP11-176H8.3, USP17L8, RPL21P24, OR7E4P, RP11-561O4.1, RPL21P1, CTA-292E10.7, SSX6P, PDIA2, CLEC18B, RP11-287J9.1, C16orf90,
CTD-2272G21.2, CEACAMP1, IGFL1P1, RLBP1, USP17L20, MGAT4D, NCAN, CTC-455F18.3, RP11-407P15.2, RPL34P6, RP11-576C12.1, LCE1E, NOX3, OR10H4, ZNF815P, MICD, RPSAP6, OPRL1, FAM197Y2, OR7E126P, GOLGA6C, GJC3, FEN1P1, C8G, SSX4
